Organism: Gallus gallus
Source: Gene Ontology annotations
Aspect: molecular function
Evidence codes: IBA biological aspect of ancestor; IEA electronic annotation; ISS sequence or structural similarity

Genes annotated directly (4):
- ANXA1 (annexin A1): enables, IEA; IBA; ISS
- SYT4 (synaptotagmin 4): enables, IBA; IEA
- PLA2G4A (phospholipase A2 group IVA): enables, IBA; IEA
- PCLO (piccolo presynaptic cytomatrix protein): enables, ISS

Genes annotated directly: enables, IEA (16):
A0A1D5P8E9, A0A3Q2U1C9, A0A3Q2U6A4, A0A3Q3AXN8, A0A8V0XZ16, A0A8V0Y525, A0A8V0YCA3, A0A8V0ZT72, ANXA13, ANXA4, ANXA8L1, CPNE2, CPNE4, DYSF, FER1L6, LOC107049692

Genes annotated directly: enables, IBA (21):
- A0A8V1AB59
- ESYT1 (extended synaptotagmin 1)
- ESYT3 (extended synaptotagmin 3)
- LOC423226 (cytosolic phospholipase A2 epsilon-like)
- LOC423229 (cytosolic phospholipase A2 epsilon-like)
- LOC428870 (cytosolic phospholipase A2 epsilon-like)
- LOC771552 (cytosolic phospholipase A2 epsilon-like)
- LOC771560 (cytosolic phospholipase A2 epsilon-like)
- PLA2G4B (phospholipase A2 group IVB)
- PLA2G4EL2 (phospholipase A2 group IVE-like 2)
- PLA2G4EL6 (phospholipase A2 group IVE)
- PLA2G4F (phospholipase A2 group IVF)
- SYT1 (synaptotagmin 1)
- SYT10 (synaptotagmin 10)
- SYT11 (synaptotagmin 11)
- SYT13 (synaptotagmin 13)
- SYT15 (synaptotagmin 15)
- SYT17 (synaptotagmin 17)
- SYT6 (synaptotagmin 6)
- SYT8 (synaptotagmin 8)
- SYT9 (synaptotagmin IX)

Genes annotated directly: enables, IEA; IBA (14):
- CPNE9 (copine family member 9)
- CPNE3 (copine 3)
- C2CD5 (C2 calcium dependent domain containing 5)
- ANXA7 (annexin A7)
- CPNE7 (copine VII)
- ANXA5 (annexin A5)
- ANXA2 (annexin A2)
- LOC101748755 (copine-5-like)
- CPNE8 (copine 8)
- ANXA10 (annexin A10)
- ANXA6 (annexin A6)
- CPNE1 (copine 1)
- ANXA11 (annexin A11)
- SYT7 (synaptotagmin VII)

GO term: calcium-dependent phospholipid binding
Binding to a phospholipid, a class of lipids containing phosphoric acid as a mono- or diester, in the presence of calcium.
Identifier: GO:0005544
Parent terms: is a phospholipid binding
